Set: Onychomycosis
Species: Homo sapiens
Database: Harmonizome dataset DisGeNET Gene-Disease Associations
Description: A fungal infection of the toenails or fingernails that tends to cause the nails to thicken, discolor, disfigure, and split. (Human Phenotype Ontology, HP_0012203)
Link: https://www.disgenet.org/browser/0/1/0/C0040261
Set type: disease
Association: gene-disease associations curated from genetic association studies
Measurement: genetic association by data aggregation from genome-wide association and other genetic association studies

Genes (25):
CARD9, TNFSF15, CDH23, TRAF3IP2, LYST, IL12RB1, COX8A, DOCK8, ATR, IL17RC, SLN, SDR9C7, CLEC7A, IRF5, USP8, STAT1, POLR2A, SPIB, MMEL1, TNPO3, CYLD, VPS13B, POU2AF1, TNMD, IL12A
